# HYDANTOIN

Organism: Homo sapiens
Source: Probes & Drugs

Targets (4):
- GSK3A (glycogen synthase kinase 3 alpha): biochemical pActivity 4.0
- SIGMAR1 (sigma receptor chaperone 1): biochemical pActivity 7.21
- CRBN (cereblon): biochemical pActivity 4.37
- GSK3B (glycogen synthase kinase 3 beta): biochemical pActivity 4.0
